PPP1R12C (Homo sapiens): relations recorded in curated interaction databases

PPP1R12C interacts with AIRIM (IntAct/BioGRID) [PMID 25416956, 32296183]; ATP6V1H (IntAct/BioGRID) [PMID 32296183]; ATXN7 (IntAct/BioGRID) [PMID 21078624]; BCAR1 (BioGRID) [PMID 33001583]; BHLHA9 (IntAct/BioGRID) [PMID 32296183]; BTF3 (BioGRID) [PMID 33644029]; CACNA1A (IntAct/BioGRID) [PMID 21078624]; CCDC185 (IntAct/BioGRID) [PMID 32296183]; CDC42BPA (HPRD) [PMID 11399775]; CFTR (IntAct) [PMID 31324722, 36012204]; COL9A1 (IntAct/BioGRID) [PMID 26186194, 28514442, 33961781]; CORO6 (BioGRID) [PMID 33961781]; EHHADH (IntAct/BioGRID) [PMID 32296183]; ESR1 (IntAct/BioGRID) [PMID 31527615]; ESR2 (BioGRID) [PMID 29509190]; EXOC3 (IntAct/BioGRID) [PMID 32296183]; FGFR1 (IntAct/BioGRID) [PMID 35384245]; FMR1 (IntAct/BioGRID) [PMID 21653829]; FXR1 (IntAct/BioGRID) [PMID 21653829]; FXR2 (IntAct/BioGRID) [PMID 21653829]; IL16 (BIND/BioGRID/HPRD) [PMID 12923170]; IMP3 (IntAct/BioGRID) [PMID 32296183]; JPH4 (IntAct/BioGRID) [PMID 28514442, 33961781]; JUN (IntAct) [PMID 25609649]; KIF14 (BioGRID) [PMID 31586073].
PPP1R12C interacts with KIF20A (BioGRID) [PMID 31586073]; L1TD1 (IntAct/BioGRID) [PMID 26496610]; MPRIP (IntAct/BioGRID/HPRD) [PMID 15469989, 16243315]; MYL2 (HPRD) [PMID 11399775]; NOD2 (BioGRID) [PMID 27812135]; NUAK1 (IntAct/BioGRID) [PMID 24785407, 32707033]; NUAK2 (IntAct/BioGRID) [PMID 32707033]; NXF1 (IntAct/BioGRID) [PMID 32296183]; PAFAH1B2 (IntAct/BioGRID/HPRD) [PMID 16169070]; PPP1CA (IntAct/BioGRID) [PMID 25593058, 29669786]; PPP1CB (IntAct/BioGRID/HPRD) [PMID 11399775, 26496610, 27880917, 28330616]; PPP1CC (BioGRID) [PMID 30344098]; PPP1R12A (IntAct/BioGRID) [PMID 28330616]; PRC1 (BioGRID) [PMID 31586073]; RBM17 (IntAct/BioGRID) [PMID 25416956, 32296183]; RYBP (IntAct) [PMID 34316702]; SFN (IntAct/BioGRID) [PMID 36931259]; SMAD3 (IntAct/BioGRID) [PMID 21988832]; SMARCA2 (IntAct/BioGRID) [PMID 21653829]; SOX2 (BioGRID) [PMID 34732716]; SPECC1L (IntAct/BioGRID) [PMID 32296183]; THOC1 (IntAct/BioGRID) [PMID 32296183]; TNF (BioGRID) [PMID 27545878]; TNKS2 (IntAct) [PMID 12080061, 22153077]; TSFM (IntAct/BioGRID) [PMID 25910212].
PPP1R12C interacts with TUBA8 (BioGRID) [PMID 32296183]; USHBP1 (IntAct/BioGRID) [PMID 32296183]; YWHAB (IntAct/BioGRID) [PMID 36931259]; YWHAG (IntAct/BioGRID) [PMID 36931259]; YWHAH (IntAct/BioGRID) [PMID 36931259]; YWHAQ (IntAct/BioGRID) [PMID 36931259]; YWHAZ (IntAct/BioGRID) [PMID 36931259]; ZBTB18 (IntAct) [PMID 35800763].